Organism: Homo sapiens
Source: Enrichr library Rare Diseases GeneRIF ARCHS4 Predictions
Set type: genes associated with a disease
Resource: https://www.ncbi.nlm.nih.gov/gene/about-generif

Genes (200):
ADSL, AIMP2, ANAPC11, APRT, ATP5F1C, ATP5IF1, ATP5MC1, ATP5MC2, ATP5MF, ATP5MG, ATP5MJ, ATP5MK, ATP5PB, ATP5PD, ATP5PF, ATP5PO, AURKAIP1, BANF1, C11orf98, C19orf53, C1QBP, CDC123, CENPW, CHCHD1, CIAO2A,
CISD1, CKS1B, CNIH4, COA3, COA4, COA6, COX14, COX17, COX4I1, COX5A, COX5B, COX6A1, COX6B1, COX7A2, COX7B, COX7C, COX8A, COXFA4, CYC1, CYCS, DAD1, DDT, EEF1E1, EIF3I, EIF3K,
ELOB, ELOC, GPATCH4, GRPEL1, GTF3C6, HAX1, HDDC2, HINT1, HSD17B10, LSM3, LSM7, MDH2, MICOS10, MIF, MRPL11, MRPL12, MRPL13, MRPL14, MRPL15, MRPL17, MRPL20, MRPL21, MRPL27, MRPL33, MRPL34,
MRPL36, MRPL37, MRPL40, MRPL47, MRPL51, MRPL52, MRPL57, MRPS15, MRPS16, MRPS17, MRPS18C, MRPS24, MRPS28, MRPS7, MRTO4, NDUFA1, NDUFA11, NDUFA13, NDUFA2, NDUFA6, NDUFA7, NDUFA8, NDUFAB1, NDUFAF2, NDUFAF4,
NDUFB10, NDUFB11, NDUFB2, NDUFB3, NDUFB4, NDUFB6, NDUFB8, NDUFB9, NDUFC1, NDUFC2, NDUFS5, NDUFS6, NDUFS8, NDUFV2, NHP2, NME1, NME2, NOP10, NOP16, PA2G4, PAM16, PARK7, PDCD5, PFDN2, PHB1,
PHPT1, POLR2F, POLR2H, POLR2I, POLR2L, POMP, POP7, PPIA, PRDX1, PSMA2, PSMA3, PSMA4, PSMA5, PSMA7, PSMB1, PSMB2, PSMB5, PSMB6, PSMB7, PSMD8, RAN, RBX1, ROMO1, RPL26L1, RPL35,
RPL36, RPL36AL, SDHB, SEC61B, SEM1, SERF2, SF3B5, SF3B6, SIVA1, SLC25A5, SLIRP, SNRNP25, SNRPA1, SNRPC, SNRPD1, SNRPD2, SNRPD3, SNRPF, SNRPG, SNU13, SOD1, SSBP1, STOML2, STRA13, TIMM10,
TIMM13, TIMM23, TIMM8A, TIMM8B, TMA7, TMEM147, TMEM14B, TMEM258, TOMM22, TOMM5, TOMM6, TRAPPC2L, TRMT112, TXN, TXNDC17, UQCC2, UQCC3, UQCC5, UQCR10, UQCR11, UQCRC1, UQCRFS1, UQCRH, UQCRQ, UTP11

Gene list: Mitochondrial complex IV deficiency
